C20 prostanoid biosynthesis
Homo sapiens, HumanCyc, ConsensusPathDB

Genes (9):
PTGES3 TBXAS1 PTGS1 PTGES PTGDS PTGES2 PTGS2 HPGDS PTGIS
